extracellular exosome
Bos taurus, Gene Ontology annotations

A vesicle that is released into the extracellular region by fusion of the limiting endosomal membrane of a multivesicular body with the plasma membrane. Extracellular exosomes, also simply called exosomes, have a diameter of about 40-100 nm.

Identifier: GO:0070062
Synonyms: exosome; extracellular vesicular exosome
Parent terms: is a extracellular vesicle
Aspect: cellular component
Evidence codes: IBA biological aspect of ancestor; IEA electronic annotation; ISA sequence alignment; ISS sequence or structural similarity

Genes annotated directly (5):
- CD47 (CD47 molecule): is active in, IBA
- FKBP1A (FKBP prolyl isomerase 1A): located in, ISA PMID:11341768
- GPRC5C (G protein-coupled receptor class C group 5 member C): is active in, IBA
- KCNMA1 (potassium calcium-activated channel subfamily M alpha 1): located in, ISA PMID:8973172
- GPRC5A (G protein-coupled receptor class C group 5 member A): is active in, IBA

Genes annotated directly: located in, IEA; ISS (4):
ANXA1, PMEL, APOE, TMEM98

Genes annotated directly: located in, IEA (34):
A0AAF6YHR7, ACE, ACTG1, ADAM15, AGO2, AHNAK, ALB, ANPEP, AQP2, BAG6, CD274, CD9, CUBN, EPCIP, FN1, GPRC5B, HSPA4, LOC786363, NAGLU, NSUN2, PKD1, PKHD1, PROM1, QSOX1, RAB5B,
SCNN1A, SCNN1B, SDCBP, SLC26A4, SLC2A4, SLC9A3, TFRC, VASN, XPNPEP2

Genes annotated directly: located in, ISS (6):
- HNRNPA2B1 (heterogeneous nuclear ribonucleoprotein A2/B1)
- MYOC (myocilin)
- PGRMC1 (progesterone receptor membrane component 1)
- PKD2 (polycystin 2, transient receptor potential cation channel)
- RBMXL2 (RBMX like 2)
- YBX1 (Y-box binding protein 1)
